Curated Gene Ontology annotations of one organism
Evidence codes: EXP inferred from experiment; IDA direct assay; ISS sequence or structural similarity

(-)-E-beta-caryophyllene synthase activity (molecular function, GO:0080016)
- cubC (Sesquiterpene synthase cubC): enables, EXP PMID:40318115

(3R)-(E)-nerolidol synthase activity (molecular function, GO:0102145)
- cubB (Bifunctional mono-/sesquiterpene synthase cubB): enables, EXP PMID:40318115

(E)-beta-ocimene synthase activity (molecular function, GO:0034768)
- cubC: enables, EXP PMID:40318115

4-hydroxytryptamine 4-phosphate methyltransferase activity (molecular function, GO:0140381)
- psiM (Psilocybin synthase): enables, IDA (part of psilocybin biosynthetic process; has input norbaeocystin(1-); has output psilocybin) PMID:28763571; enables, EXP PMID:38548735; enables, EXP PMID:39413044

4-hydroxytryptamine kinase activity (molecular function, GO:0140383)
- psiK (4-hydroxytryptamine kinase): enables, IDA (part of psilocybin biosynthetic process; has input 4-hydroxytryptamine; has output norbaeocystin(1-)) PMID:28763571; enables, EXP PMID:32101345; enables, EXP PMID:35583969

L-dopa decarboxylase activity (molecular function, GO:0036468)
- PcDHPAAS (3,4-dihydroxyphenylacetaldehyde synthase): enables, EXP PMID:30484626

L-tryptophan decarboxylase activity (molecular function, GO:0036469)
- PcncAAAD (Non-canonical aromatic amino acid decarboxylase): enables, EXP PMID:30484626
- psiD (L-tryptophan decarboxylase): enables, IDA (part of psilocybin biosynthetic process; has input L-tryptophan; has output tryptamine) PMID:28763571; enables, EXP PMID:31150155; enables, EXP PMID:40121242

R-linalool synthase activity (molecular function, GO:0034008)
- cubE (Sesquiterpene synthase cubE): enables, EXP PMID:40318115
- cubD (Sesquiterpene synthase cubD): enables, EXP PMID:40318115
- cubB: enables, EXP PMID:40318115

alpha-humulene synthase activity (molecular function, GO:0080017)
- cubC: enables, EXP PMID:40318115

glutamate decarboxylase activity (molecular function, GO:0004351)
- PcGAD2 (Glutamate decarboxylase 2): enables, ISS
- PcGAD1 (Glutamate decarboxylase 1): enables, EXP PMID:30484626

myrcene synthase activity (molecular function, GO:0050551)
- cubC: enables, EXP PMID:40318115

phenylalanine decarboxylase activity (molecular function, GO:0050174)
- PcncAAAD: enables, EXP PMID:30484626

tryptamine 4-monooxygenase activity (molecular function, GO:0140382)
- psiH (Tryptamine 4-monooxygenase): enables, IDA (part of psilocybin biosynthetic process; has input tryptamine; has output 4-hydroxytryptamine) PMID:28763571

tyrosine decarboxylase activity (molecular function, GO:0004837)
- PcncAAAD: enables, EXP PMID:30484626

psilocybin biosynthetic process (biological process, GO:0140380)
- psiM: involved in, IDA PMID:28763571
- psiH: involved in, IDA PMID:28763571
- psiD: involved in, IDA PMID:28763571
- psiK: involved in, IDA PMID:28763571

Organism: Psilocybe cubensis
